regulation of ceramide biosynthetic process
Homo sapiens, miEAA, miRPathDB GO Biological process mature

microRNAs (2):
- hsa-miR-130a-3p
- hsa-miR-487a-3p
